response to methylamine
Gallus gallus, Gene Ontology annotations

Any process that results in a change in state or activity of a cell or an organism (in terms of movement, secretion, enzyme production, gene expression, etc.) as a result of a methylamine stimulus.

Identifier: GO:0036255
Parent terms: is a response to amine
Aspect: biological process
Evidence codes: IDA direct assay

Genes annotated directly (1):
- GLDC (glycine decarboxylase): involved in, IDA PMID:7440562; IDA PMID:7440563
